# mesoderm migration involved in gastrulation

Organism: Rattus norvegicus
Source: Gene Ontology annotations
Aspect: biological process
Evidence codes: ISO sequence orthology; ISS sequence or structural similarity

The migration of mesodermal cells during gastrulation to help establish the multilayered body plan of the organism.

Genes annotated directly (3):
- Apela (apelin receptor early endogenous ligand): involved in, ISS
- Epb41l5 (erythrocyte membrane protein band 4.1 like 5): acts upstream of or within, ISO
- Tbxt (T-box transcription factor T): acts upstream of or within, ISO

Identifier: GO:0007509
Parent terms: is a mesodermal cell migration; is a cell migration involved in gastrulation; is a tissue migration; part of mesoderm formation
